# Pheochromocytoma-islet cell tumor syndrome

Organism: Homo sapiens
Source: Enrichr library Rare Diseases GeneRIF Gene Lists
Set type: genes associated with a disease
Resource: https://www.ncbi.nlm.nih.gov/gene/about-generif

Genes (157):
WASF2, ATRX, DICER1, IL2, TNFAIP3, BMP15, NF1, TP63, HSD11B1, ABL1, MAPK1, ADAR, WIPF1, MSH6, CDC73, NAMPT, RAC1, ANGPTL8, VEGFA, ERCC2, HMOX1, MIR27A, CXCR4, JAK2, MLH1,
TERT, E2F1, CX3CL1, WRN, DIS3L2, DAXX, CBL, TOX, PTEN, IRF6, CEBPB, ESR1, TLR4, MDM2, RUNX1, MYD88, RAD51, PDCD1, PTCH1, FGFR1, MUTYH, LMNA, CDH1, SMARCB1, AMHR2,
PTPN11, IL6, TNFRSF1A, EZH2, TSC2, BRCA2, ATM, CTNNB1, ERCC6, KMT2A, SMARCA4, STK11, STING1, KIR3DL2, SHH, CTLA4, HRAS, TGFB1, CDKN2A, RECQL4, MIR214, TRPS1, IL31, NLRP3, IL10,
EGFR, NBN, RET, KIT, TLR2, DNMT1, ICAM1, AMH, ITLN1, CD274, MYC, TNF, CSF3R, PRKACA, CYP19A1, CDKN1B, BRAF, ETV6, MTOR, CD34, EPCAM, RINT1, MEN1, IL1B, MIR320A,
WASF3, CDKN1C, GTF2I, CXCL8, GATA2, MIR16-1, IGF1, WAS, SPRED1, HMGB1, VHL, FH, NFKB1, IDH1, BLM, WASL, NRAS, SIRT1, TNFSF13B, TP53, MMP9, APP, ADA2, RCAN1, BCL2,
GATA1, SPARC, CDKN1A, CXCL10, WT1, KRAS, BAP1, FLCN, SAMHD1, TET2, PIK3CA, MIR21, KCNH2, BRCA1, SET, ASXL1, MSH2, FANCD2, SUFU, PRKAR1A, FMR1, NFATC1, ADIPOQ, LHCGR, PMS2,
FOXO3, MAPK14, STAT3, WASF1, POMC, IDH2, HIF1A
